# Meniere Disease

Organism: Homo sapiens
Source: Harmonizome dataset DisGeNET Gene-Disease Associations
Set type: disease
Association: gene-disease associations curated from genetic association studies
Measurement: genetic association by data aggregation from genome-wide association and other genetic association studies

Genes (68):
FCGR2C FCGR3A KCNE1 TNF AQP4 HLA-DRB1 CASP9 FCGR2B SOD2 NOS2 SLC8A1 AVP HSPA4 HSPA1B FCGR3B HMX2 RNASE3 CAV1 MIF KCNE3 ADD1 AQP5 MICA ESR1 PARP1
CRLF1 NOS1 TLR3 TLR10 MTHFR TLR8 GSTM1 CLDN3 THRA MTR AQP6 RAF1 NFKB1 NOS3 HLA-C COCH TIMCC HCFC1 TSHZ1 IL1A TRPV4 HRH4 PRKCB MTNR1B SLC2A1
IFNG SLC4A1 SIK1 SEMA3D CLDN4 CCL5 DTNA PTPN22 FCGR2A SLC44A2 MTRR PLXNA3 AQP2 SLC12A2 HSPA1A AQP1 HPGDS TNFRSF12A

Link: https://www.disgenet.org/browser/0/1/0/C0025281
